Organism: Caenorhabditis elegans
Source: WormBase anatomy annotations

Genes expressed here (3):
- ceh-34 (Homeobox protein ceh-34): WBPaper00037049
- cyp-33E2 (CYtochrome P450 family): WBPaper00038127
- prdx-2 (Peroxiredoxin prdx-2): WBPaper00046411

Further genes annotated to more specific terms (1):
his-9

Structure: e3
pharyngeal epithelial cell, type 3.
Identifier: WBbt:0003714
Parent terms: is a pharyngeal epithelial cell; part of procorpus
Child terms with annotated genes: e3D (1)
